Apoptosis drivers, FerrDb: gene and evidence
Organism: Homo sapiens

GADD45B: GOBP: positive regulation of apoptotic process [GADD45B promotes Apoptosis; go]
MEF2C: GOBP: positive regulation of apoptotic process [MEF2C promotes Apoptosis; go]
GRP: GOBP: positive regulation of apoptotic process [GRP promotes Apoptosis; go]
CYP1B1: GOBP: positive regulation of apoptotic process [CYP1B1 promotes Apoptosis; go]
PNMA3: GOBP: positive regulation of apoptotic process [PNMA3 promotes Apoptosis; go]
PTGIS: GOBP: positive regulation of apoptotic process [PTGIS promotes Apoptosis; go]
BMF: GOBP: positive regulation of apoptotic process [BMF promotes Apoptosis; go]
PLAGL2: GOBP: positive regulation of apoptotic process [PLAGL2 promotes Apoptosis; go]
FAF1: GOBP: positive regulation of apoptotic process [FAF1 promotes Apoptosis; go]
LTK: GOBP: positive regulation of apoptotic process [LTK promotes Apoptosis; go]
CYLD: GOBP: positive regulation of apoptotic process [CYLD promotes Apoptosis; go]
STUB1: GOBP: positive regulation of apoptotic process [STUB1 promotes Apoptosis; go]
BNIP3L: GOBP: positive regulation of apoptotic process [BNIP3L promotes Apoptosis; go]
LTB: GOBP: positive regulation of apoptotic process [LTB promotes Apoptosis; go]
RGCC: GOBP: positive regulation of apoptotic process [RGCC promotes Apoptosis; go]
TIGAR: GOBP: positive regulation of apoptotic process [TIGAR promotes Apoptosis; go]
ALDH1A3: GOBP: positive regulation of apoptotic process [ALDH1A3 promotes Apoptosis; go]
RARB: GOBP: positive regulation of apoptotic process [RARB promotes Apoptosis; go]
HSPD1: GOBP: positive regulation of apoptotic process [HSPD1 promotes Apoptosis; go]
PIK3CB: GOBP: positive regulation of apoptotic process [PIK3CB promotes Apoptosis; go]
BBC3: GOBP: positive regulation of apoptotic process [BBC3 promotes Apoptosis; go]
BCL10: GOBP: positive regulation of apoptotic process [BCL10 promotes Apoptosis; go]
HOXA5: GOBP: positive regulation of apoptotic process [HOXA5 promotes Apoptosis; go]
ABL1: GOBP: positive regulation of apoptotic process [ABL1 promotes Apoptosis; go]
G0S2: GOBP: positive regulation of apoptotic process [G0S2 promotes Apoptosis; go]
